# positive regulation of cholesterol biosynthetic process

Organism: Mus musculus
Source: Gene Ontology annotations
Aspect: biological process
Evidence codes: IBA biological aspect of ancestor; IDA direct assay; IEA electronic annotation; IMP mutant phenotype; ISO sequence orthology; ISS sequence or structural similarity

Any process that activates or increases the frequency, rate or extent of the chemical reactions and pathways resulting in the formation of cholesterol.

Genes annotated directly (9):
- Abcg1 (ATP binding cassette subfamily G member 1): involved in, IMP PMID:17916878; IEA
- Abcg4 (ATP binding cassette subfamily G member 4): involved in, IMP PMID:17916878; IEA
- Cyp7a1 (cytochrome P450, family 7, subfamily a, polypeptide 1): involved in, ISO; IEA
- Fgf1 (fibroblast growth factor 1): involved in, ISS; IEA; ISO
- Mbtps2 (membrane-bound transcription factor peptidase, site 2): acts upstream of or within, ISO | involved in, ISO
- Qki (quaking, KH domain containing RNA binding): involved in, IMP PMID:33942715
- Scap (SREBF chaperone): involved in, IBA; IEA; ISO
- Srebf1 (sterol regulatory element binding transcription factor 1): acts upstream of or within, IMP PMID:16046411; IMP (positively regulates cholesterol biosynthetic process) PMID:9329978 | involved in, IDA PMID:8833906; IDA PMID:9062341; IEA; ISO
- Srebf2 (sterol regulatory element binding factor 2): involved in, IEA; ISO

Genes annotated directly: involved in, ISO (4):
- Fdps (farnesyl diphosphate synthetase)
- Npy1r (neuropeptide Y receptor Y1)
- Scp2 (sterol carrier protein 2, liver)
- Sec14l2 (SEC14-like lipid binding 2)

Genes annotated directly: acts upstream of or within, ISO (8):
Akt1, Chlsn, Gpr146, Insig1, Insig2, Kpnb1, Mbtps1, Pck1

Genes annotated directly: acts upstream of or within, ISO | involved in, IEA; ISO (4):
Prkaca, Mapk1, Paqr3, Gnai1

Identifier: GO:0045542
Synonyms: positive regulation of cholesterol anabolism; positive regulation of cholesterol biosynthesis; positive regulation of cholesterol formation; positive regulation of cholesterol synthesis; up regulation of cholesterol biosynthetic process; up-regulation of cholesterol biosynthetic process
Parent terms: is a regulation of cholesterol biosynthetic process; is a positive regulation of cholesterol metabolic process; is a positive regulation of sterol biosynthetic process; is a positive regulation of alcohol biosynthetic process
Regulates: positively regulates cholesterol biosynthetic process
